Organism: Homo sapiens
Source: Harmonizome dataset HMDB Metabolites of Enzymes
Set type: metabolite
Association: protein-metabolite associations by manual literature curation
Measurement: association by literature curation

Genes (34):
MOGAT1 PNPLA4 P4HB MOGAT3 MGLL APOA1 DGAT2 APOB PNPLA3 APOA4 CES1 CPT2 LIPA LIPE LPL CETP APOC3 APOE PNLIPRP1 MOGAT2 PNLIPRP2 CPT1A SLC27A1 APOA5 CD36
LIPG DGAT1 MTTP CEL LIPF CPT1B LIPC PNLIP PLB1

Gene list: TG(18:4(6Z,9Z,12Z,15Z)/20:0/20:4(8Z,11Z,14Z,17Z))
Link: http://www.hmdb.ca/metabolites/HMDB55382
